DrugBank Drug Targets
Organism: Homo sapiens
Source: Harmonizome
Sets of proteins targeted by drugs by manual literature curation

Dextroamphetamine: ADRA1A, ADRA1B, SLC18A2, SLC6A2, SLC6A3, TAAR1
Fludarabine: DCK, POLA1, RRM1, SLC28A3, SLC29A1
LLL-3348: IL10
Cytisine: CHRNA3, CHRNA4, CHRNA6, CHRNA7
  An organic heterotricyclic compound that is the toxic principle in Laburnum seeds and is found in many members of the Fabaceae (legume, pea or bean) family. An acetylcholine agonist, it is widely used throughout Eastern Europe as an aid to giving up smoking. (Chemical Entities of Biological Interest Ontology, CHEBI_4055)
2-[4-(4-Chlorophenyl)Cyclohexylidene]-3,4-Dihydroxy-1(2h)-Naphthalenone: DHODH
(9s,10s)-9-(S-Glutathionyl)-10-Hydroxy-9,10-Dihydrophenanthrene: GSTM1
1-Methylimidazole: MB
RPR128515: PRSS1
Tryptophanyl-5'amp: WARS1
(1'r,2's)-9-(2-Hydroxy-3'-Keto-Cyclopenten-1-Yl)Adenine: AHCY
R411: ITGA4
Perhexiline: CPT1A, CPT2, CYP2B6
Aclidinium: BCHE, CHRM1, CHRM2, CHRM3, CHRM4, CHRM5
FM-VP4: ABCB1
Nadolol: ADRB1, ADRB2
  Nadolol is a diastereoisomeric mixture consisting of equimolar amounts of the four possible 2,3-cis-isomers of 5-[3-(tert-butylamino)-2-hydroxypropoxy]-1,2,3,4-tetrahydronaphthalene-2,3-diol. (Chemical Entities of Biological Interest Ontology, CHEBI_7444)
Cibacron Blue: GSTP1, NQO1
Moclobemide: MAOA, MAOB
5-[(3R)-3-(5-methoxybiphenyl-3-yl)but-1-yn-1-yl]-6-methylpyrimidine-2,4-diamine: DHFR
Acetylcarnitine: SLC22A5
PDE4: PDE4A
AUROVERTIN B: ATP5F1A, ATP5F1B, ATP5F1C
IMC-11F8: EGFR
Tamsulosin: ADRA1A, ADRA1B, ADRA1D, ORM1
  A sulfonamide that has formula C20H28N2O5S. (Chemical Entities of Biological Interest Ontology, CHEBI_9398)
2s,4r-4-Methylglutamate: GRIK2
Equilin: HSD17B1
  A 17-oxo steroid that has formula C18H20O2. (Chemical Entities of Biological Interest Ontology, CHEBI_42309)
Valrubicin: TOP2A
Nilotinib: ABCG2, ABL1, CYP2B6, KIT, UGT1A1
R673: TACR1
ACCLAIM: NOS2
Alrestatin: AKR1B1
